# protein histidine kinase activity

Organism: Caenorhabditis elegans
Source: Gene Ontology annotations
Aspect: molecular function
Evidence codes: IDA direct assay

Catalysis of the reaction: ATP + protein L-histidine = ADP + protein phospho-L-histidine.

Genes annotated directly (1):
- ndk-1 (Nucleoside diphosphate kinase): enables, IDA (has input gpb-1) PMID:36278516

Identifier: GO:0004673
Synonyms: histidine kinase activity; protein-histidine kinase activity
Parent terms: is a protein kinase activity; is a phosphotransferase activity, nitrogenous group as acceptor
